Organism: Caenorhabditis elegans
Source: Alliance of Genome Resources curated wild-type expression

Genes expressed here (1):
- ceh-13 (Homeobox protein ceh-13): (Nematoda Life Stage, in situ reporter) PMID:12812794

Structure: B_gamma.p
post-embryonic cell of pedigree B_gamma.p
Identifier: WBbt:0007102
Parent terms: is a post-embryonic cell
